Organism: Sus scrofa
Source: Gene Ontology annotations
Aspect: cellular component
Evidence codes: IBA biological aspect of ancestor; IEA electronic annotation

Genes annotated directly (4):
- NCSTN (nicastrin): part of, IEA
- TMED10 (transmembrane p24 trafficking protein 10): part of, IEA
- PSEN2 (presenilin 2): part of, IEA; IBA
- A0A8D0ZFZ2: part of, IBA

Genes annotated directly: part of, IBA; IEA (4):
- APH1B
- PSENEN
- APH1A
- PSEN1 (presenilin 1)

GO term: gamma-secretase complex
A protein complex that has aspartic-type endopeptidase activity and contains a presenilin catalytic subunit (either PSEN1 or PSEN2), an APH1 subunit (multiple genes and splice variants exist), nicastrin (NCT), and presenilin enhancer (aka PEN-2 or Psenen), as the core complex. Variants of the complex with different subunit compositions differ in localization and specific substrates. Additionally, variants of the complex exist that contain a additional regulatory subunit as well as the four core subunits; known regulatory subunits include gamma-secretase-activating protein (aka gSAP), TMP1 (aka TMED10), and CD147 antigen (aka basigin). Gamma-secretase cleaves type I transmembrane protein substrates, including the cell surface receptor Notch and the amyloid-beta precursor protein.
Identifier: GO:0070765
Synonyms: presenilin complex
Parent terms: is a plasma membrane protein complex; is a catalytic complex
